engulfment of apoptotic cell
Macaca mulatta, Gene Ontology annotations

The removal of the apoptotic cell by phagocytosis, by a neighboring cell or by a phagocyte.

Identifier: GO:0043652
Synonyms: engulfment of apoptotic cell corpse; engulfment of cell corpse
Parent terms: is a phagocytosis, engulfment; part of apoptotic cell clearance
Aspect: biological process
Evidence codes: IBA biological aspect of ancestor; IEA electronic annotation

Genes annotated directly (8):
- ADGRB1 (adhesion G protein-coupled receptor B1): involved in, IBA; IEA
- BECN1 (beclin 1): involved in, IEA
- MEGF10 (multiple EGF like domains 10): involved in, IBA
- RAC1 (Rac family small GTPase 1): involved in, IEA
- THBS1 (thrombospondin 1): involved in, IEA
- XKR4 (XK related 4): involved in, IBA
- XKR7 (XK related 7): involved in, IBA
- XKR8 (XK related 8): involved in, IBA; IEA
